# meiotic cohesin complex

Organism: Macaca mulatta
Source: Gene Ontology annotations
Aspect: cellular component
Evidence codes: IBA biological aspect of ancestor; IEA electronic annotation

A cohesin complex that mediates sister chromatid cohesion during meiosis; has a subunit composition distinct from that of the mitotic cohesin complex.

Genes annotated directly (7):
- SMC1A (structural maintenance of chromosomes 1A): part of, IEA; IBA
- SMC3 (structural maintenance of chromosomes 3): part of, IEA
- RAD21L1 (RAD21 cohesin complex component like 1): part of, IBA; IEA
- SMC1B (structural maintenance of chromosomes 1B): part of, IEA; IBA
- RAD21 (RAD21 cohesin complex component): part of, IBA
- REC8 (REC8 meiotic recombination protein): part of, IBA; IEA
- STAG3 (STAG3 cohesin complex component): part of, IEA; IBA

Identifier: GO:0030893
Parent terms: is a cohesin complex
